# eosinophilic esophagitis

Organism: Rattus norvegicus
Source: Rat Genome Database disease ontology annotations
Evidence codes: ISO sequence orthology

An esophagitis characterized by inflammation involving eosinophils located in esophagus.

Genes annotated directly (13):
- Il5 (interleukin 5): ISO PMID:23161496
- Cd40lg (CD40 ligand): ISO PMID:21211656
- Ankrd11 (ankyrin repeat domain 11): ISO from ClinVar
- Ankrd27 (ankyrin repeat domain 27): ISO PMID:25407941
- Cyp2c6 (cytochrome P450, family 2, subfamily C, polypeptide 6): treatment, ISO PMID:26416193
- Zmynd11 (zinc finger, MYND-type containing 11): ISO from ClinVar PMID:25217958
- Ccr3 (C-C motif chemokine receptor 3): ISO PMID:1316818
- Tslp (thymic stromal lymphopoietin): ISO from CTD PMID:20208534
- Ccl26 (C-C motif chemokine ligand 26): ISO PMID:24704289 | treatment, ISO PMID:18844613
- Ang (angiogenin): ISO PMID:22331014
- Abcg5 (ATP binding cassette subfamily G member 5): ISO from ClinVar PMID:25741868
- Pecam1 (platelet and endothelial cell adhesion molecule 1): ISO PMID:22331014
- Tgfb1 (transforming growth factor, beta 1): ISO PMID:24486052

Identifier: DOID:13922
Synonyms: EE; EOE1; EOE2; Eosinophilic Chronic Esophagitides; Eosinophilic Chronic Esophagitis; Eosinophilic Esophagitides
Parent terms: is a esophagitis; is a Eosinophilia; is a Immediate Hypersensitivity
